Organism: Homo sapiens
Source: Harmonizome dataset DepMap CRISPR Gene Dependency
Set type: cell line
Association: gene-cell line associations by sensitivity of cell line to gene knockdown
Measurement: relative cell proliferation

Genes (932):
TMX3, FBXL13, RBM3, LCORL, CIMAP1A, OLFM1, TRMT44, ARRDC3, STRA6, SLC5A8, HOOK2, NLRP2, LRRC28, LMF2, SIRPG, CLDN2, RAB5B, NME8, PON3, ZNF276, SPARCL1, AUNIP, LZTFL1, TTC23, LSR,
ENTPD6, SERPINE3, ZNF699, PPEF1, FSIP2, MGAT3, PRKAR2B, NTRK2, PIDD1, TMC7, ZNF337, TUBB6, SOX6, C21orf91, CRYBB3, MTMR9, VPS9D1, WDR91, STYK1, MYOT, CLCN7, UBXN2B, TRPM2, CD1D, BORCS7,
TRPM6, CHID1, KRTAP13-4, KCTD20, REG3G, ORAI3, CSAG1, BNC2, CCDC121, SUSD4, RNASE8, PACC1, PHLDA2, TMEM190, ACSM5, FAM163A, SLC7A9, CELF6, CEP63, NRSN1, FAM107A, DHX34, ARAF, ACADL, ZMPSTE24,
ASIP, STAT2, PRRG2, SIPA1L2, STOM, CYSTM1, TMPRSS5, GSTA1, CXCL9, CST7, CSF1R, SPMIP8, FAM149B1, CHD9, ACRV1, DND1, RMDN1, WDR6, PTEN, SAP30L, MITF, LIMA1, RAB21, SMAP1, MEX3B,
RAP2B, GLT6D1, LDLRAD1, RSPO4, FAM43A, DHX32, DGUOK, MTMR6, OGFOD1, PDE4A, CCDC180, COMMD9, SNX10, C16orf95, FBXL2, COL5A2, SYNE3, EBF4, CDPF1, KRT5, DGKZ, HTT, TMEM177, MID1IP1, TRIM3,
ZNF169, MACIR, PRKAR1B, METTL25B, TRMT1L, ARSK, MARCKS, RIT2, PRSS1, DENND11, GRM8, EXO1, SH3BP4, AKR7A2, PDXDC1, TMEM253, ANKRD34C, CCL19, OR2T5, CREB3L3, MAPT, BET1L, HTR3D, PLEKHG4, SPANXB1,
GRIA1, SIGLEC8, EPHX1, PRR15, LRRK1, MAFF, TBXAS1, STOML3, ERLIN2, PTGES, RAB40AL, PSMC3IP, EMD, BTN2A2, SLC6A1, RXFP2, MTHFD2L, ZNF226, ADAM28, MAZ, OR5T3, PGF, HUNK, APOBEC1, LRRC43,
MST1R, MMP2, DYNLT2B, ONECUT3, RASGEF1A, GJD2, H1-10, XDH, EIF2A, C5orf47, RAPH1, CYP20A1, SLC39A1, CDV3, TIPE2, PRODH2, B4GALT1, HM13, MACF1, MKRN3, ZNF34, ZNF18, OR9Q1, DNAJC21, ATP6V0E2,
RBPMS, RAET1G, FBXO22, PLCG2, RBM38, CLIC4, PTPN5, REEP6, NUCB1, OR4C15, COL11A1, PER2, CACNA1S, ESD, ZFP3, BEX3, NTAN1, NAT9, CHRM5, MANSC1, FAM171A2, AOC3, SERPINE2, IGSF9, TSNAXIP1,
A4GNT, SULT1A2, RCN2, PLPBP, SQOR, PPIP5K1, SLC26A8, RIT1, FYB2, OR52N2, ZNF445, DTD1, MR1, RAB41, IRAK3, SGCE, CPA6, BORCS8, AIP, LAIR2, H2BC7, TLX1, PLXNA3, SPATA46, RUNDC3A,
TAL2, TRIM50, PIN4, SMCO4, GPR17, OR14J1, STXBP5, CDH26, SSH3, NLRP7, GPR37L1, NSD2, B4GALNT4, ARHGEF11, TOMM40L, KXD1, GRM4, KIF4B, FGF23, EFR3B, HNMT, THAP4, KLHL32, CLDN15, SLC6A14,
ASF1A, SPTBN5, PYY, RBM12B, OR7G1, RALY, ARID1B, INHA, ZNF8, PTH, CCL27, ETV5, GPRIN3, CBLN4, TBATA, SPINK6, DPPA2, SYT4, IL5RA, DTX2, KCNJ16, NR1I3, PAX3, OVOL2, KHSRP,
CIB4, NEFM, PSME1, PDIA2, ADPRH, PLA2G12B, ZW10, UVSSA, SH2D4A, IL15RA, RIOX2, AARSD1, ZNF641, CABP7, HNRNPAB, DOK2, PRDX1, ERO1B, DNAJC13, CCNI, CCDC13, NAALADL1, USP14, C19orf18, RETREG3,
PDE7A, TACO1, TMEM278, RAB25, TENT5B, AIPL1, ADCY10, ARHGEF1, APBA3, RCAN3, GOLM1, PVRIG, ACE2, NR4A3, XAF1, L3MBTL2, PSME3, FEM1A, TAF9B, PLPPR2, TSC1, EGLN2, ZFP69B, KLK2, OR8B3,
AOC2, TKTL2, HDDC3, PTPRN, ABHD1, TNIP3, CA10, OR2L13, PTPRZ1, KLHDC4, PHLDA1, MYH8, RSPH14, VAPA, CPLANE2, NONO, MAGEC3, ACSF2, MEOX1, KIAA1328, PPP4R1, MYEF2, COMMD2, TULP3, CPNE7,
SHANK1, DEFB132, LRRC46, CRTC3, ARPC1A, RHOBTB2, HAPLN4, PAGE2, HYKK, DCAF8L1, PDZD2, PIGB, PROSER2, RAB14, STARD8, DRG1, ZNF467, FBXO34, TMEM62, FOXS1, C2CD3, NCF4, VPS8, OR5B2, ZNF45,
ADRA1B, ERICH5, FIMP1, KRT78, NFATC3, ZNF142, MGA, PDCD1, ELL2, FRMD6, PEMT, BARHL2, KBTBD11, NAIF1, SERINC3, CTH, LRCH3, ATP13A2, UGT2A1, PTP4A1, PON1, OR51G2, ODF4, SYNJ2, FIGLA,
SLC25A4, SRSF5, PILRB, COBLL1, EIF4E3, OR10H4, OR5B21, TANC2, SOST, SLAMF1, KIF27, PLPP2, SKOR1, APMAP, OR8J1, XRCC4, CRH, PPP1R15A, FKBP4, IRAK1BP1, VPS26A, BTG3, TRABD2B, SCHIP1, SOX10,
CCDC160, TPGS2, CEACAM19, XTBD1, GPATCH2, RASAL1, CBY1, PER3, BEND2, AHR, ENTPD7, PLEKHH3, KRT4, ADAM12, EBLN1, WFDC3, DYNLT3, UBE2Q1, RIPPLY2, GARNL3, DIAPH1, AK5, TIPE1, NOL4L, ZPBP2,
CPQ, AP1S1, TUBA4A, H4C1, EIF2D, MRGPRE, NBPF3, MOV10L1, ARL2BP, CCDC92, RFX5, TGM3, PTGS2, PNMA1, PDE6H, COMMD3, ZNF414, MOGAT1, PRG3, OR13C2, RGL2, TNKS, SIM1, XPO6, MRAS,
PCSK2, C19orf84, ONECUT2, CALML4, FANCA, E2F1, GUF1, GIPC3, ADNP, PAGR1, VASH1, NANS, MARCHF8, RSPO2, TRIM16, FANCG, AP3B1, ESRRG, NOX1, PAGE4, IPMK, ARMH3, CEACAM4, ADRA1A, MUC16,
CST9L, NCKAP5, ADM5, STRIP2, CLCN6, FRMD5, HMGCS2, RAD54L2, PAPSS2, RSRP1, STRC, SOX12, MINDY1, BBS9, DPPA5, GNPNAT1, TMEM268, THAP8, ARHGAP27, ADAMTS10, SLCO1C1, ZNF432, ANKRD16, TMUB1, PPM1G,
NIT1, KCNJ2, CALN1, TAGAP, LRRC38, DNAJC14, MSL2, ZPLD1, MEGF8, ZNF134, TUSC1, ZNF511, KIF3A, XRCC1, SLC9A3, ZC3H10, QRICH1, FAM171A1, WRN, TMEM181, RBM5, PLAG1, FANCF, SLC28A3, MAP1LC3B,
LRIT1, CLEC2L, KLF1, DCAF8L2, SHISA5, TRIM25, AFP, SNX31, SPRYD3, ECH1, PVALB, SLC44A2, HMOX2, CEP295, FHDC1, THUMPD1, HACL2, C19orf81, CLDN3, DCAKD, H1-3, ZSCAN30, DCAF10, EIF2AK2, ACSM1,
CNST, RCAN1, SIT1, MIOX, GPR142, PLG, HDGFL2, NKAPD1, TNFRSF10B, HAX1, HLA-DQB2, ARSI, ADAM11, CSTL1, PHF8, PABPC1L, OR2M4, GSX2, SCYL2, PATZ1, TMEM196, MACROH2A2, HACL1, NADSYN1, GPR158,
PRMT2IP, CCDC74B, ZIC3, KIF2C, CA1, DNAJB1, GATA5, HORMAD1, DCAF16, ANO5, SLC35D2, BNIPL, ZNF710, PAXIP1, NOS1AP, STAP1, LITAF, UNC13C, FGF9, GRK3, TM9SF1, SCGB2A2, GANC, PSG2, SKIDA1,
RFPL3, BSPH1, STOML1, DENND2C, SULT4A1, IZUMO2, WNT8B, CYP3A7, MYD88, ICMT, GASK1B, MAGEA12, OXSM, BTBD1, DRC4, TJP3, LDB3, PHKB, ZDHHC24, PCYOX1, LYPLA2, SH3BP1, RYR1, IGFALS, TENT2,
TUSC3, TTR, MAP4, VCPIP1, HNRNPA3, DNAI1, RIF1, NOXRED1, CENPQ, CDS1, TMEM38A, FCRL5, C2orf72, PSG6, CPB1, DAPK3, C6, FZD10, PPM1D, TCF25, TNFSF8, ZC3H7A, FOXF2, GPR15LG, MNMIP1,
SLC12A7, SLC5A4, RAI14, NFASC, TMEM230, RGL1, ARSG, ANKRD13B, OR5L2, SPSB2, FGD2, NMBR, ECRG4, CFAP263, OR5B12, CIB3, LHFPL6, PRR22, C11orf58, GALNT10, RELN, MCOLN3, ATP10D, KCTD14, RNASEH2B,
SHCBP1, PARP16, CCDC83, MLX, ZNF253, POLE4, SLC2A9, GNG13, NIM1K, POM121L2, RHOBTB1, ACY1, FRG2C, H3C3, HNRNPA2B1, MPO, SPAG17, F2RL2, SYT7, KCTD13, CEP290, RNASE11, GREM1, CSKMT, TAGLN,
NLGN1, PRSS8, GSDME, APOA2, POLE3, ANGEL2, HSPA14, AADAC, POF1B, NSUN5, ATP6V1C2, PGAM2, YIF1B, FAM185A, C17orf107, NDUFS4, HOXC5, MS4A15, SHF, POC1A, ISOC2, NEDD9, HBD, CMKLR2, CCM2,
SETD2, GPT2, AMER3, TRIM34, FPR1, ANKRD17, P2RX1, PPP6R3, CALHM3, ETV1, VPS37B, BRCA1, TFAP4, NDUFAF2, TMEM138, STK11, ACSF3, SLIT3, UBP1, PDPR, NACC1, ELL3, SPIRE2, TSC2, FNDC5,
KIF13A, PGPEP1L, CD5, FES, PCDH1, BMP15, RNF32, SSTR2, INO80D, SLC9A4, BRIP1, CYB5R4, TAPBP, TRIML2, RCN1, AP4B1, CR1L, PTCRA, RBMS1, PLIN2, ANKRD27, CIART, HS3ST4, BCL6, ZNF594,
FUS, CRACR2B, FMO1, CHTF18, ROPN1B, SFMBT2, GRB10, TPO, B3GALT4, FGF12, SYBU, FEM1B, TP53I3, WASHC2C, PBDC1, ZMIZ1, OBSCN, NRIP1, LEPROTL1, MDC1, KRTAP19-6, SEC14L4, DSCC1, COX18, HSD3B1,
TMEM201, COL15A1, CLN3, XRRA1, SCNM1, ZNF692, CA12, ULBP2, TRIR, CCNT2, DIPK1B, ZC3H3, SLC17A6, OR52N1, NR0B2, DPP7, EGR2, MGAT4B, KBTBD4, ZNF839, FREM2, TWSG1, DOC2A, SUN5, PROKR2,
DHRS4L2, CEP68, LIG1, MAGEA8, DDN, MMRN1, MEI1, KCNIP2, B4GALNT2, NIPSNAP1, SRPX2, LY6G5B, TAS2R40, ATRX, NHLH1, PLSCR2, P2RX2, CCL26, BRAF, SLX9, CDH15, SYCE1L, AGAP1, GPSM3, ZNG1A,
NYNRIN, NEUROG3, TTC24, ZNF672, FAM187B, WBP4, GPR39, EIF5A2, VAV1, FOLR1, LRCH1, BDH2, TTYH1, RPUSD3, CDC50A, BRAP, MT1H, MXRA7, STAG2, ENC1, TH, ADAMTS12, EIF4EBP1, KCNK17, SLC7A13,
TRIM17, PLA2G2A, PLD3, ADM2, SMPD4, TMEM64, RNF182

Gene set: WM88
cell line derived from skin (Cancer Cell Line Encyclopedia)
Link: https://depmap.org/portal/cell_line/ACH-000899
